CCDC62
Homo sapiens, miEAA, NPInter mature

microRNAs (17):
- hsa-miR-1972
- hsa-miR-888-3p
- hsa-miR-217-5p
- hsa-miR-577
- hsa-miR-4252
- hsa-miR-3170
- hsa-miR-141-3p
- hsa-miR-4307
- hsa-miR-200a-3p
- hsa-miR-609
- hsa-miR-15b-3p
- hsa-miR-296-3p
- hsa-miR-2052
- hsa-miR-890
- hsa-miR-489-3p
- hsa-miR-142-3p
- hsa-miR-1290
